CAMKK1 (calcium/calmodulin dependent protein kinase kinase 1)
Homo sapiens, KEA3, GTEx.coexp library

Content: genes co-expressed with the kinase across GTEx samples

Co-expressed genes (300):
MAP7D2, MAP1A, ATP2B3, MAPK8IP2, ARF3, CLVS1, KCNAB2, NRSN2, JPH4, HTR5A-AS1, AGAP3, KIFC2, NYAP1, NSF, PRRT3, FBXO44, RIMKLA, LINGO1, KRT222, SH2D5, KCNJ9, ATP2B2, RIMS3, CAMK1G, TMEM132D,
KIF1A, CHRNB2, LINC01122, MGAT5B, AMPH, CACNA1B, C11orf87, PPP3R1, CEP15, CRTC1, CHN1, GABRG2, CYFIP2, RNF175, NPM2, ANKRD34C-AS1, SYT1, GDI1, ST8SIA3, PACSIN1, ATP6V1H, PRKCG, C2orf80, GABRB3, CGREF1,
DLGAP1, SPRYD3, GPRIN1, CACNG7, BSN, CACNA1I, TMEM132E-DT, BEX5, PANX2, LINC02389, UNC5A, ARHGEF9, SV2A, MAPT, CRACDL, FAM234B, RAPGEF4-AS1, RNFT2, CELF5, FAIM2, KCNQ2, RAB6B, ATP6V1C1, NOL4, MYO5A,
CDK5, MYT1L, ASPNAT, MAP3K10, TCEAL5, CRMP1, GDAP1L1, RIMS4, CACNA1E, BRINP1, CDH9, PRKAR1B, CSMD1, NAPB, NDST3, ACTR3B, SEPTIN5, SYN2, ZNF365, KIAA0513, COL26A1, DLGAP2, FAM120A2P, SULT4A1, PPP3CA,
GRIN1, TSPAN7, CA11, HPCAL4, CNNM1, LRRC4, GRIN2B, ATCAY, FSD1, FOXG1, SLC35F3, OLFM3, HECW1, HAR1B, PHF24, PRKCB, DPF1, PI4KA, KCNIP4, CLIP3, RTN1, CTXN2, REEP2, LRFN2, CASKIN1,
TAGLN3, OLFM1, BRSK1, SLITRK5, INA, ATL1, SNPH, DAGLA, TCEAL6, SNTG1, FAM171A2, TTBK1, RAB3A, SV2B, LRRTM3, PGBD5, SNX32, CHRM1, GABRA1, CDK5R1, PRR36, IQSEC2, B4GALNT1, ADD2, GRIA3,
RELL2, PABPC1L2A, JPH3, EPHX4, PIANP, PHYHIP, MLF2, GRIN2A, NECAP1, NAP1L2, GSK3A, SYT5, ASTN1, ADGRB3, PNMA3, PCNX2, RTN3, SYP, CDIP1, SCN2B, CEND1, UNC13A, PRKCZ, FAM131A, LRRTM2,
SEPTIN3, CAMK1D, KCNA2, SYT13, AGAP2, HTR5A, PRMT8, RAB39B, NRGN, SLC6A17, ELMOD1, BTBD9, PNMA8A, DLG2, EIF4E1B, SLC12A5, GPR162, RPH3A, SVOP, BEX2, MIR124-2HG, GNB1, DPP6, FBXO41, PRRT1,
SYNJ1, SYT3, CACNG3, BAIAP2-DT, SCAMP5, GRIA2, GABBR2, KBTBD11, DLGAP3, PAK5, RNF187, SIRPA, STMN3, DLG4, RALYL, RGS7, KIRREL3, GDAP1, LINC01963, CALM3, SYN1, FBXL16, MAGEE1, OPCML, MLLT11,
LINC01284, CPLX1, LZTS3, TMEM121B, CCSAP, GNG3, CNKSR2, ATXN7L3, IDS, PPP2R2C, LRRC4B, STX1B, CLEC2L, DNM1, SNAP91, FBLL1, CALM1, ADCY1, C2CD2L, TMEM240, RUNDC3A, AGBL4, ATP6V0A1, DNAJC5, ACTL6B,
STK32C, ADGRB2, SLC4A10, TESPA1, SNCB, SLC25A22, CDK5R2, KIF3C, GLRB, APBA1, NELL2, PDZD4, STX1A, FRRS1L, NUDCD3, KCTD16, VPS26B, CPT1C, KCNJ4, RASGEF1A, KIAA0319, LMTK3, VAMP2, AAK1, KNDC1,
KIF5A, NGEF, APBA2, KCNK4, ABHD8, CIT, FSTL4, B3GNT4, CLSTN1, FRMPD4, CAMTA2, KCNH3, LHFPL4, JAKMIP1, NMNAT2, R3HDM1, LRTM2, ITPKA, TMEM59L, CELF4, GPR61, RIPPLY2, AP3B2, GABRB2, KIAA1549L
